Gene list: TC71
Species: Homo sapiens
Database: Harmonizome dataset CCLE Cell Line Gene Mutation Profiles
Set type: cell line
Association: gene-cell line associations by mutation of gene in cell line
Measurement: gene mutation by hybrid capture sequencing

Genes (20):
ADAM17, ADAM29, AKAP12, CDK11B, CEP43, CHD1, CSPP1, CTBP2, ERBB4, IFNG, KMT2C, LRP1B, MAP3K21, MRE11, NUP98, PIK3C2G, PLEKHA5, PRKDC, TP53, VEGFC
